# TG(18:1(11Z)/22:5(7Z,10Z,13Z,16Z,19Z)/18:3(6Z,9Z,12Z))

Organism: Homo sapiens
Source: Harmonizome dataset HMDB Metabolites of Enzymes
Set type: metabolite
Association: protein-metabolite associations by manual literature curation
Measurement: association by literature curation

Genes (34):
- APOA1 (apolipoprotein A1)
- APOA4 (apolipoprotein A4)
- APOA5 (apolipoprotein A5)
- APOB (apolipoprotein B)
- APOC3 (apolipoprotein C3)
- APOE (apolipoprotein E)
- CD36 (CD36 molecule (CD36 blood group))
- CEL (carboxyl ester lipase)
- CES1 (carboxylesterase 1)
- CETP (cholesteryl ester transfer protein)
- CPT1A (carnitine palmitoyltransferase 1A)
- CPT1B (carnitine palmitoyltransferase 1B)
- CPT2 (carnitine palmitoyltransferase 2)
- DGAT1 (diacylglycerol O-acyltransferase 1)
- DGAT2 (diacylglycerol O-acyltransferase 2)
- LIPA (lipase A, lysosomal acid type)
- LIPC (lipase C, hepatic type)
- LIPE (lipase E, hormone sensitive type)
- LIPF (lipase F, gastric type)
- LIPG (lipase G, endothelial type)
- LPL (lipoprotein lipase)
- MGLL (monoglyceride lipase)
- MOGAT1 (monoacylglycerol O-acyltransferase 1)
- MOGAT2 (monoacylglycerol O-acyltransferase 2)
- MOGAT3 (monoacylglycerol O-acyltransferase 3)
- MTTP (microsomal triglyceride transfer protein)
- P4HB (prolyl 4-hydroxylase subunit beta)
- PLB1 (phospholipase B1)
- PNLIP (pancreatic lipase)
- PNLIPRP1 (pancreatic lipase related protein 1)
- PNLIPRP2 (pancreatic lipase related protein 2 (gene/pseudogene))
- PNPLA3 (patatin like domain 3, 1-acylglycerol-3-phosphate O-acyltransferase)
- PNPLA4 (patatin like domain 4, phospholipase and triacylglycerol lipase)
- SLC27A1 (solute carrier family 27 member 1)

Link: http://www.hmdb.ca/metabolites/HMDB49646
